# otic vesicle development (GO:0071599)

Organism: Mus musculus
Source: miEAA, GO Annotations indirect mature

microRNAs (18):
- mmu-miR-29b-3p
- mmu-miR-343
- mmu-miR-362-3p
- mmu-miR-329-3p
- mmu-miR-124-3p
- mmu-miR-124-5p
- mmu-miR-202-3p
- mmu-miR-181a-5p
- mmu-miR-145a-5p
- mmu-miR-1894-5p
- mmu-miR-466i-3p
- mmu-miR-136-5p
- mmu-miR-466f-3p
- mmu-miR-15a-5p
- mmu-miR-3473c
- mmu-miR-202-5p
- mmu-miR-29a-3p
- mmu-miR-712-5p
